SLC44A3 (Homo sapiens): relations recorded in MSigDB transcription factor motif sets

SLC44A3 has its expression controlled by ATP12A; HNF1A; LEF1; TCF3; VSX1; ZEB1.